Organism: Homo sapiens
Source: miEAA, miRTarBase mature

microRNAs (16):
- hsa-miR-222-3p
- hsa-miR-155-5p
- hsa-miR-218-5p
- hsa-miR-16-5p
- hsa-miR-1-3p
- hsa-miR-21-5p
- hsa-miR-22-3p
- hsa-miR-324-3p
- hsa-miR-190a-3p
- hsa-miR-1277-5p
- hsa-miR-615-3p
- hsa-miR-4787-3p
- hsa-let-7i-3p
- hsa-miR-215-5p
- hsa-miR-192-5p
- hsa-miR-5011-5p

microRNA set: FUBP1
